# voltage measurement variant

Organism: Caenorhabditis elegans
Source: WormBase phenotype annotations

Any observed variation in the measurement of voltage across the cell membrane compared to measurements in control animals. Voltage is the difference in electric potential energy per unit charge between two points.

Genes whose perturbation gives this phenotype (3):
- clh-3 (Chloride channel protein;Chloride channel protein clh-3): (RNAi) WBPaper00005398
- gsp-1 (Serine/threonine-protein phosphatase PP1-alpha): (RNAi) WBPaper00005398
- gsp-2 (Serine/threonine-protein phosphatase PP1-beta): (RNAi) WBPaper00005398

Identifier: WBPhenotype:0002015
Parent terms: is a electrophysiology phenotype
